Laryngeal Papillomatosis
Homo sapiens, Rat Genome Database disease ontology annotations

Identifier: DOID:9007557
Synonyms: Warts in the throat
Parent terms: is a papilloma; is a Laryngeal Neoplasms
Evidence codes: IDA direct assay; IEP expression pattern; IMP mutant phenotype

Genes annotated directly (3):
- PTGS2 (prostaglandin-endoperoxide synthase 2): IMP PMID:19736197
- SERPINA3 (serpin family A member 3): IEP PMID:16273852
- TAP1 (transporter 1, ATP binding cassette subfamily B member): IDA PMID:10618282
